Organism: Rattus norvegicus
Source: miEAA, miRWalk GO mature

microRNAs (5):
- rno-miR-124-3p
- rno-miR-181a-5p
- rno-miR-29b-3p
- rno-miR-34a-5p
- rno-miR-485-5p

microRNA set: GO0004872 receptor activity
